negative regulation of error-prone translesion synthesis
Schizosaccharomyces pombe, Gene Ontology annotations

Any process that stops, prevents or reduces the frequency, rate or extent of error-prone translesion synthesis.

Identifier: GO:1904332
Synonyms: down regulation of error-prone translesion synthesis; down regulation of mutagenic PRR; down-regulation of error-prone translesion synthesis; down-regulation of mutagenic PRR; downregulation of error-prone translesion synthesis; downregulation of mutagenic PRR
Parent terms: is a negative regulation of response to stimulus; is a regulation of error-prone translesion synthesis; is a negative regulation of DNA biosynthetic process
Regulates: negatively regulates error-prone translesion synthesis
Aspect: biological process
Evidence codes: IMP mutant phenotype

Genes annotated directly (1):
- ubp15 (ubiquitin hydrolase Ubp15): involved in, IMP PMID:27151298
